GO term: chromatin
Organism: Schizosaccharomyces pombe
Source: Gene Ontology annotations (part 2 of 2)
Aspect: cellular component
Evidence codes: EXP inferred from experiment; HDA high-throughput direct assay; IBA biological aspect of ancestor; IC inferred by curator; IDA direct assay; IEA electronic annotation; IMP mutant phenotype; IPI physical interaction; ISM sequence model; ISO sequence orthology; ISS sequence or structural similarity; NAS non-traceable author statement
The ordered and organized complex of DNA, protein, and sometimes RNA, that forms the chromosome.
Identifier: GO:0000785
Parent terms: is a cellular anatomical structure; part of chromosome
Child terms with annotated genes: histone acetyltransferase complex (41); nucleosome (11); euchromatin (13); heterochromatin (100); nucleolar chromatin (12); Swi5-Sfr1 complex (2); HULC complex (4); Set3 complex (5); Swi5-Swi2 complex (2); FACT complex (2); CENP-A containing chromatin (13); Rpd3L-Expanded complex (16); SWI/SNF superfamily-type complex (50); Sin3-type complex (16)

Genes annotated directly, continued:
- rec25: is active in, IDA (coincident with SO:0000339) PMID:23395004
- iss10: is active in, IDA PMID:24713849
- snt2: is active in, IC PMID:12488447 | located in, IEA
- cdc23: is active in, IDA (existence overlaps single-celled organism vegetative growth phase) PMID:12972571; IDA PMID:16720577; IDA (coincident with SO:0000296; existence overlaps mitotic S phase) PMID:21945095
- toe2: is active in, IDA PMID:23695302
- rad21: is active in, IDA (existence overlaps mitotic M phase) PMID:11069892; IDA (existence overlaps mitotic interphase) PMID:11069892
- cnp1: is active in, IDA (coincident with SO:0001796) PMID:23314747
- rsc1: located in, NAS PMID:18622392
- sds3: is active in, IDA (coincident with SO:0000286) PMID:25002536; IDA (coincident with SO:0001263) PMID:25002536
- ssb1: is active in, IDA (coincident with SO:0000624) PMID:17429064
- clr6: is active in, IDA PMID:11884604
- lid2: is active in, IBA | located in, IEA
- pcf3: is active in, IC PMID:18761674
- abo1: is active in, IDA (coincident with SO:0000186) PMID:26582768; IDA (coincident with SO:0000236) PMID:26582768; IDA (coincident with SO:0001798) PMID:26582768; IDA (coincident with SO:0001799) PMID:26582768 | located in, IEA
- gsf1: is active in, IDA (coincident with SO:0000173) PMID:23236291
- orc2: is active in, IDA PMID:10523506; IDA (existence overlaps mitotic cell cycle phase) PMID:11689699; IDA (coincident with SO:0000296) PMID:12419251
- cdc13 (G2/M B-type cyclin Cdc13): is active in, IDA (coincident with SO:0000296; existence overlaps mitotic S phase) PMID:12419251; IDA (coincident with SO:0000296; existence overlaps mitotic G2 phase) PMID:12419251
- rec10: is active in, IDA PMID:25579976
- cut14: is active in, IDA PMID:24945319; IBA
- cdc48: is active in, IDA PMID:15507118
- rmn1: is active in, IDA PMID:24713849
- sty1: is active in, IDA (coincident with hsp9; existence overlaps cellular response to oxidative stress) PMID:33410907; IDA (coincident with gpd1; existence overlaps cellular response to oxidative stress) PMID:33410907; IDA (coincident with ctt1; existence overlaps cellular response to oxidative stress) PMID:33410907
- ekc1: is active in, IDA (existence overlaps mitotic interphase) PMID:12773390
- cbh1 (CENP-B protein 1): is active in, NAS
- swi3: is active in, IDA (existence overlaps mitotic S phase) PMID:15367656
- nts1: is active in, IDA (coincident with SO:0000286) PMID:25002536; IDA (coincident with SO:0001263) PMID:25002536
- hrp1: is active in, IDA PMID:20622008; IBA
- taz1 (telomere length regulator): is active in, IDA (coincident with SO:0002141) PMID:22987637
- fal1: is active in, IDA PMID:27365210
- ies6: is active in, IDA (coincident with SO:0001795) PMID:28904333
- mei4: is active in, IDA PMID:17804800; IDA (coincident with SO:0001846; existence overlaps meiotic cell cycle phase) PMID:26804917 | located in, IEA
- pcf1: is active in, IDA PMID:24478943; IDA (existence overlaps DNA replication-dependent chromatin assembly) PMID:31584934; IBA
- hat1: is active in, IDA PMID:24774534
- sen1: is active in, IDA (coincident with SO:0001272) PMID:25392932; IDA (coincident with srp7) PMID:31294478; IDA (coincident with snu6) PMID:31294478; IDA (coincident with SO:0001272) PMID:31294478; 1 more | located in, IEA
- xrc4: is active in, IDA PMID:24847916
- spt8: is active in, IDA (coincident with mei2) PMID:19056896; IDA (coincident with ste11) PMID:19056896
- clr3: is active in, IDA (coincident with SO:0001789) PMID:11884604; IDA (coincident with SO:0001795) PMID:11884604
- bir1: is active in, IDA (coincident with SO:0001799; existence overlaps mitotic metaphase) PMID:11554922
- ssr4: located in, NAS PMID:18622392
- spp1: is active in, IDA (existence overlaps G1/S transition of mitotic cell cycle) PMID:15941470; IDA (existence overlaps mitotic S phase) PMID:15941470; IDA (existence overlaps traversing start control point of mitotic cell cycle) PMID:15941470
- rpb1: is active in, IDA (coincident with SO:0000205) PMID:20605454; IDA (coincident with SO:0000236) PMID:20605454; IDA (coincident with SO:0001796; existence overlaps mitotic G2 phase) PMID:30503616; IDA (coincident with hsp9; existence overlaps cellular response to oxidative stress) PMID:33410907; 1 more | located in, IEA
- lsd2: is active in, IDA PMID:17371846; IDA (coincident with SO:0001798) PMID:17434129; IDA (coincident with SO:0001984) PMID:17434129; IDA (coincident with SO:0002221) PMID:17434129; 2 more
- fkh2: is active in, IDA (coincident with SO:0001846) PMID:25908789; IDA (coincident with SO:0001871) PMID:25908789; IDA (coincident with SO:0001846; existence overlaps single-celled organism vegetative growth phase) PMID:26804917; IDA (coincident with SO:0001846; existence overlaps meiotic cell cycle phase) PMID:26804917
- rpc37: is active in, IDA (coincident with SO:0001272) PMID:31294478; IDA (coincident with srp7) PMID:31294478; IDA (coincident with snu6) PMID:31294478; IDA (coincident with SO:0001637) PMID:31294478
- mis18 (kinetochore protein Mis18): is active in, IDA PMID:26921242; IBA
- sfh1: located in, NAS PMID:18622392
- mcp7 (protein Mcp7): is active in, IDA (existence overlaps meiotic cell cycle phase) PMID:15210864
- ani2: is active in, IDA PMID:36423630
- ppe1: is active in, IDA PMID:12773390
- mug165: is active in, HDA (existence overlaps mitotic cell cycle phase) PMID:22146723; IPI with nts1 PMID:25002536
- sdc1: is active in, IC PMID:12488447
- snf30: located in, NAS PMID:18622392
- ino80: is active in, IDA (coincident with apt1; existence overlaps cellular response to phosphate starvation) PMID:19933844; IDA (coincident with dea2; existence overlaps cellular response to phosphate starvation) PMID:19933844; IDA (coincident with suc22; existence overlaps cellular response to phosphate starvation) PMID:19933844; IDA (coincident with ade1; existence overlaps cellular response to phosphate starvation) PMID:19933844; 3 more
- slx8: is active in, IDA PMID:28552615
- res1: is active in, IDA (coincident with SO:0001855) PMID:24006488; IDA PMID:9201720
- mcl1: is active in, IDA (existence overlaps mitotic G1 phase) PMID:12455694; IDA (existence overlaps mitotic S phase) PMID:12455694; IDA (existence overlaps mitotic G1 phase) PMID:15643072; IDA (existence overlaps mitotic S phase) PMID:15643072; 1 more
- orc5: is active in, IDA PMID:10523506; IDA (existence overlaps mitotic cell cycle phase) PMID:11689699
- lsk1: is active in, IDA (coincident with ste11; existence overlaps cellular response to nitrogen starvation) PMID:20605454; IDA (coincident with SO:0000205) PMID:20605454; IDA (coincident with SO:0000236) PMID:20605454
- hst4: is active in, IDA (coincident with SO:0001003) PMID:17446861
- set7: is active in, IC PMID:15550243
- arp42: located in, NAS PMID:18622392
- dcr1: is active in, IDA (coincident with SO:0000253) PMID:21151114; IDA (coincident with SO:0000286) PMID:21151114; IDA (coincident with SO:0000296) PMID:21151114; IDA (coincident with SO:0001263) PMID:21151114; 6 more
- rna14: is active in, IDA (coincident with SO:0002127) PMID:31269446
- msc1: is active in, IDA PMID:15082762; IBA | located in, ISS; IEA
- bdf2: is active in, IDA (coincident with SO:0002020) PMID:24013502; IBA | located in, IEA
- cbp1: is active in, EXP (coincident with swi2) PMID:22042869; EXP (coincident with SO:0001003) PMID:22042869; IDA (coincident with swi2; part of H minus) PMID:29610759; IDA (coincident with SO:0001789) PMID:29610759
- rpt3: is active in, IDA (coincident with SO:0001795) PMID:24710126
- prp16: is active in, IDA (coincident with SO:0001799) PMID:28231281
- cut3: is active in, IDA PMID:12000964
- ash2: is active in, IC PMID:12488447
- snf59: located in, NAS PMID:18622392
- mcm3: is active in, IDA (existence overlaps mitotic G1 phase) PMID:16899242; IDA (existence overlaps mitotic anaphase B) PMID:16899242; IDA (existence overlaps mitotic telophase) PMID:16899242 | located in, IEA
- cdt1: is active in, IDA (existence overlaps mitotic G1 phase) PMID:10766248; IDA (existence overlaps mitotic S phase) PMID:10766248; IDA (existence overlaps mitotic G1 phase) PMID:11606752; IDA (existence overlaps cell quiescence) PMID:16899242
- tbf1: is active in, IDA PMID:19074598
- rad52: is active in, IDA (coincident with SO:0000296; existence overlaps replication fork processing) PMID:19158664
- rad9 (checkpoint clamp complex protein Rad9): is active in, IDA (part of nuclear replication fork) PMID:21945095
- ssr1: located in, NAS PMID:18622392
- chk1 (protein kinase Chk1): is active in, IDA (coincident with SO:0001855) PMID:24006488
- pap1: is active in, IDA PMID:22344694; IDA (coincident with obr1; existence overlaps cellular response to oxidative stress) PMID:22344694; IDA (coincident with srx1; existence overlaps cellular response to oxidative stress) PMID:22344694; IDA (coincident with trr1; existence overlaps cellular response to oxidative stress) PMID:22344694; 3 more
- toe1 (protein toe1): is active in, IDA PMID:23695302
- rsc4: located in, NAS PMID:18622392
- hip4: is active in, IC PMID:20976105
- sak1: is active in, IDA (coincident with SO:0001846) PMID:25908789; IDA (coincident with SO:0001871) PMID:25908789
- lsd1 (histone demethylase SWIRM1): is active in, IDA PMID:17371846; IDA (coincident with SO:0000170) PMID:17434129; IDA (coincident with SO:0001798) PMID:17434129; IDA (coincident with SO:0001984) PMID:17434129; 4 more
- yaf9: located in, ISS; IEA
- dpb2 (DNA polymerase epsilon catalytic subunit B Dpb2): is active in, IDA (coincident with SO:0000296; existence overlaps mitotic S phase) PMID:12925774
- sds21 (serine/threonine protein phosphatase PP1 catalytic subunit Sds21): is active in, IDA (coincident with SO:0000624) PMID:24656819; IDA (coincident with SO:0002141) PMID:24656819
- ssn6: is active in, IDA (coincident with SO:0000236) PMID:17101775; IDA (coincident with SO:0000605) PMID:17101775
- pfs2: is active in, IDA PMID:24945319
- swi1: is active in, IDA (existence overlaps mitotic S phase) PMID:15367656; IDA (coincident with SO:0002021) PMID:23260662
- sfc6: is active in, IDA PMID:24945319
- mrc1: is active in, IDA PMID:14585996; IMP PMID:14585996; IDA PMID:19422421; IDA (coincident with SO:0000296; existence overlaps mitotic S phase) PMID:21518960
- cut8: is active in, IDA (coincident with SO:0001795) PMID:24710126
- orc6 (origin recognition complex subunit Orc6): is active in, IDA (existence overlaps mitotic cell cycle phase) PMID:11689699
- rfc1: is active in, IC PMID:16040599
- yox1: is active in, IDA (coincident with SO:0001855) PMID:24006488
- cig2: is active in, IDA (coincident with cig2; coincident with SO:0000296; existence overlaps G1/S transition of mitotic cell cycle) PMID:12419251; IDA (coincident with cdc18; coincident with SO:0000296; existence overlaps G1/S transition of mitotic cell cycle) PMID:12419251; IDA (coincident with cdt1; coincident with SO:0000296; existence overlaps G1/S transition of mitotic cell cycle) PMID:12419251
- rfp1: is active in, IDA PMID:28552615
- ies4: is active in, IDA (coincident with SO:0001855) PMID:30134042
- sre1: is active in, IDA (coincident with erg31; existence overlaps cellular response to hypoxia) PMID:16537923; IDA (coincident with osm1; existence overlaps cellular response to hypoxia) PMID:16537923; IDA (coincident with hem13; existence overlaps cellular response to hypoxia) PMID:16537923; IDA (coincident with sre1; existence overlaps cellular response to hypoxia) PMID:16537923; 4 more

Genes annotated directly: is active in, IC (27):
- rfc4 (DNA replication factor C complex subunit Rfc4)
- taf11 (transcription factor TFIID complex subunit Taf11)
- ctf8 (DNA replication factor C complex subunit Ctf8)
- taf13 (transcription factor TFIID complex subunit Taf13)
- rfc5 (DNA replication factor C complex subunit Rfc5)
- rtt106 (histone H3.3 H4 heterotetramer chaperone Rtt106)
- taf4 (transcription factor TFIID complex subunit Taf4)
- pcf2 (CAF assembly factor complex subunit B Pcf2)
- phx1 (DNA-binding transcription factor, stationary phase-specific Phx1)
- rfc3 (DNA replication factor C complex subunit Rfc3)
- set1 (histone H3-K4 methyltransferase Set1)
- irc20 (ATP-dependent DNA helicase)
- eso1 (mitotic cohesin N-acetyltransferase/DNA polymerase eta Eso1 fusion protein)
- rad50 (DNA repair protein Rad50)
- hip3 (histone chaperone Hip3)
- deb1 (DNA-binding transcription factor Deb1/Rdp1)
- abo2 (ATPase histone chaperone)
- set6 (histone lysine methyltransferase Set6)
- chl1 (ATP-dependent DNA helicase Chl1)
- taf3 (transcription factor TFIID complex subunit Taf3)
- bur6 (negative cofactor 2 complex subunit Bur6)
- elp1 (elongator subunit Iki3)
- elg1 (DNA replication factor C complex subunit Elg1)
- taf2 (TATA-binding protein-associated factor Taf2)
- chz1 (histone chaperone Chz1)
- rfc2 (DNA replication factor C complex subunit Rfc2)
- sim3 (CENP-A chaperone, NASP family, Sim3)

Genes annotated directly: is active in, IBA (23):
- rst2 (DNA-binding transcription factor, glucose starvation sensing, Rst2)
- hrp3
- nap1 (histone H2A-H2B chaperone Nap1)
- pst2 (Clr6 histone deacetylase complex subunit Pst2)
- pst1 (Clr6 I prime and Rpd3L histone deacetylase complex subunit Pst1)
- psc3 (mitotic cohesin complex non-SMC subunit Psc3)
- mst2 (histone acetyltransferase Mst2)
- zas1 (transcription regulator Zas1)
- nap2 (nucleosome assembly protein Nap2)
- pli1 (SUMO E3 ligase Pli1)
- fft1
- set2 (histone lysine H3-K36 methyltransferase Set2)
- hip1 (histone chaperone Hip1)
- asf1 (histone H3-H4 chaperone Asf1)
- mst1 (histone acetyltransferase, KAT5 family Mst1)
- jmj3 (Lid2 complex histone demethylase H3-K36 subunit Jmj3)
- slm9 (histone H3.3-H4 chaperone, HIR complex WD repeat subunit Hip2)
- jmj2 (histone demethylase Jmj2)
- dcc1 (Ctf18 RFC-like complex subunit Dcc1)
- pst3 (SIN3 family co-repressor, Clr6 and Rpd3L histone deacetylase complex subunit Pst3)
- ani1 (FKBP-type peptidyl-prolyl cis-trans isomerase)
- fft2 (protein Fft2)
- SPOM_SPAC11D3.17 (DNA-binding transcription factor, zf-fungal binuclear cluster type)

Genes annotated directly: located in, ISS (12):
swc3 vps71 swc5 tra2 rvb2 swc4 rvb1 swc2 act1 swr1 alp5 arp6

Genes annotated directly: located in, IEA (14):
- png2
- cph1 (Clr6 histone deacetylase-associated PHD protein-1 Cph1)
- laf1 (clr6 L-associated factor 1 Laf1)
- bye1 (transcription elongation regulator)
- asr1 (ubiquitin-protein ligase E3 Asr1)
- cph2 (Clr6 histone deacetylase-associated PHD protein-2 Cph2)
- bdc1 (bromodomain-containing protein 1)
- png1
- nto1 (histone acetyltransferase complex subunit Nto1)
- set3 (putative histone H3 lysine methyltransferase Set3)
- laf2 (Clr6-associated factor 2 Laf2)
- cti6 (Rpd3L histone deacetylase complex PHD finger subunit Cti6)
- ada2 (SAGA complex subunit Ada2)
- mlo2 (ubiquitin protein ligase E3 component mlo2)

Genes annotated directly: is active in, ISO (4):
nhp6, rrp2, tos4, rrp1

Shown not to apply (1):
- ytm1 : is active in, IDA PMID:36423630

Complexes and other annotated entities (4):
- Swr1 chromatin remodelling complex: located in, ISS
- SWI/SNF chromatin remodelling complex: located in, NAS PMID:18622392
- RSC chromatin remodelling complex: located in, NAS PMID:18622392
- SCC2-SCC4 cohesin loader complex: located in, NAS PMID:26687354

Further genes annotated to more specific terms (112):
ago1 alp13 arp5 arp8 brc1 brl1 brl2 chp1 chp2 cid12 clr1 clr2 clr4 cnd1 crb3 cul4 cut4 cut9 cwf10 dep1 dsh1 eaf6 eaf7 epe1 epl1
erh1 ers1 grc3 hap2 hfi1 hhf1 hhf2 hhf3 hht1 hht2 hht3 hif2 hos2 hrk1 hrr1 hta1 hta2 htb1 hus5 iec3 iec5 ies2 ipi1 las1 lem2
leo1 man1 med7 mip1 mlo3 mms19 moa1 moc3 mtl1 ngg1 nht1 nse4 nup85 nur1 obr1 pdp1 pdp2 pdp3 php2 php3 pku70 pob3 prw1 ptf2 raf2
rbx1 reb1 rhp6 rik1 rix1 rpb2 rxt2 rxt3 sfr1 sgf11 sgf29 sgo1 sgo2 shf1 slx1 slx4 snt1 spt16 spt2 spt20 spt3 spt6 srb10 stc1 sus1
swd3 swi2 swi5 taf10 taf12 taf5 taf6 taf9 tas3 tra1 ubp8 vid21
